# CYCLOPAMINE

Organism: Homo sapiens
Source: Probes & Drugs

Targets (5):
- GLI1 (GLI family zinc finger 1): cellular pActivity 5.3
- SHH (sonic hedgehog signaling molecule): cellular pActivity 6.22
- SLC6A3 (solute carrier family 6 member 3): biochemical pActivity 5.46
- SMO (smoothened, frizzled class receptor): antagonist; biochemical pActivity 7.29; cellular pActivity 6.94
- TMEM97 (transmembrane protein 97): biochemical pActivity 6.22
